Organism: Mus musculus
Source: Gene Ontology annotations
Aspect: biological process
Evidence codes: IEA electronic annotation; IMP mutant phenotype; ISO sequence orthology

Genes annotated directly (9):
- Creb1 (cAMP responsive element binding protein 1): acts upstream of or within, IMP (results in development of left lung alveolus) PMID:21408140; IMP (results in development of right lung middle lobe alveolus) PMID:21408140; IMP (results in development of right lung cranial lobe alveolus) PMID:21408140; IMP (results in development of right lung caudal lobe alveolus) PMID:21408140; 1 more
- Errfi1 (ERBB receptor feedback inhibitor 1): involved in, IMP PMID:19710174
- Fgf10 (fibroblast growth factor 10): acts upstream of or within, ISO
- Foxj1 (forkhead box J1): involved in, IEA
- Hmga2 (high mobility group AT-hook 2): acts upstream of or within, IMP (occurs in lung) PMID:24661562
- Pkd1 (polycystin 1, transient receptor potential channel interacting): involved in, IEA
- Rcn3 (reticulocalbin 3, EF-hand calcium binding domain): involved in, IMP PMID:26252542
- Shh (sonic hedgehog signaling molecule): acts upstream of or within, IMP PMID:9731532
- Wnt7b (WNT family member 7B): acts upstream of or within, IMP PMID:18367557

Further genes annotated to more specific terms (38):
Adamtsl2 Agr2 Aimp2 Ascl1 Bmp4 Cmtm6 Col6a1 Fgfr3 Fgfr4 Fndc3b Fosl2 Foxa1 Foxa2 Foxp1 Foxp4 Gata6 Grhl2 Hoxa5 Igf1 Klf2 Lta4h Map2k1 Map2k2 Ncor2 Nfib
Nkx2-1 Ppp3r1 Rbbp9 Rbpj Sav1 Sox9 Spdef Stra6 Thra Thrb Tmem38b Wfdc2 Yap1

GO term: lung epithelium development
The biological process whose specific outcome is the progression of the lung epithelium from an initial condition to its mature state. This process begins with the formation of lung epithelium and ends with the mature structure. The lung epithelium is the specialized epithelium that lines the inside of the lung.
Identifier: GO:0060428
Synonyms: pulmonary epithelium development
Parent terms: is a epithelium development; part of lung development
Child terms with annotated genes: lobar bronchus epithelium development (5); lung epithelial cell differentiation (32); epithelial cell proliferation involved in lung morphogenesis (3); alveolar primary septum development (1); alveolar secondary septum development (4)
